Organism: Mus musculus
Source: miEAA, miRWalk GO mature

microRNAs (30):
mmu-miR-1a-3p, mmu-miR-298-5p, mmu-miR-34b-5p, mmu-miR-190a-5p, mmu-miR-26a-5p, mmu-miR-362-5p, mmu-miR-17-5p, mmu-miR-223-3p, mmu-miR-122-5p, mmu-miR-15a-5p, mmu-miR-149-5p, mmu-miR-340-5p, mmu-miR-297a-5p, mmu-miR-206-3p, mmu-miR-181a-5p, mmu-miR-301b-3p, mmu-let-7b-5p, mmu-miR-758-3p, mmu-miR-425-5p, mmu-miR-324-3p, mmu-miR-351-5p, mmu-miR-9-5p, mmu-miR-136-5p, mmu-miR-24-3p, mmu-miR-541-5p,
mmu-miR-16-5p, mmu-miR-19b-3p, mmu-miR-7b-5p, mmu-miR-124-3p, mmu-miR-30e-5p

microRNA set: GO0005769 early endosome
